# ZBTB7B (zinc finger and BTB domain containing 7B)

Organism: Homo sapiens
Source: ChEA3 tissue library, adipose
Content: genes co-expressed with the factor in samples of this tissue

Co-expressed genes (300):
BOK, MMP15, LRP3, SLC2A4RG, RNPEPL1, AGPAT2, REPIN1, POLR2E, ARHGEF40, SLC25A10, CEBPA, PALM, LIPE, ZNF358, ARL8A, PNPLA2, TOLLIP, NAPA, SYNGR2, ZNF768, GET4, GLI4, ABCD1, EFNB1, RXRA,
DGAT1, RILP, OGDH, TLE5, EGLN2, GRINA, AGPAT3, CCDC106, PIM3, GPT, PC, ZNF385A, DECR2, SLC29A4, TMEM143, WFS1, TYSND1, TMCO4, MRPL38, ACBD4, FBXW5, RDH5, GAS2L1, STK40, PACS2,
DUS1L, ZFTRAF1, GTPBP6, MAP3K10, PHLDA3, CDK2AP2, USF2, AKT2, ZNF524, NLRX1, UBXN6, MARCHF2, LRP5, PEX10, ABHD17A, CRAT, TLE2, GPX4, GPX1, STRN4, RAB11B, AKT1, CPTP, IGSF8, CTBP1,
MAF1, SPSB3, RNF208, GRAMD4, PPP1R16A, TP53I13, TESK1, TLE1, PWWP2B, VEGFB, ARAF, ECHDC3, MAPRE3, ARL2, CITED4, COQ8A, KIF1C, TMEM259, CST3, CYB5R3, SIRT2, NDUFB7, UNC119, CHADL, PARP10,
MAP3K11, TFEB, TBC1D9B, VWA1, TRIM8, UCKL1, TMEM175, H2AJ, SCRN2, CIDEC, INF2, GPER1, LZTR1, RFNG, UBAC1, ACADS, TKT, TFE3, NADK, CLEC3B, PARP3, GIMAP1-GIMAP5, CLUH, HSPB2-C11orf52, TRIR,
MRPL41, SLC38A10, ATP6V0E2, NDUFV1, HOXC12, C16orf86, NATD1, G0S2, SAMD1, ACO2, DPP7, CRELD1, DDAH2, ZFPL1, TMEM129, DAB2IP, ITPK1, TNK2, NR1H2, LAMB3, MOB2, TSR3, SOD3, KIAA2013, H1-10,
ZGPAT, CKB, CHCHD10, RABL6, NHERF2, POLR2L, BAD, HMG20B, MAP1LC3A, MIIP, AVPI1, GIPC1, NOXA1, RARRES2, TUSC1, MCRIP1, ECHS1, PRKACA, DGKZ, CDC34, LDHD, CES2, TJP2, FPGS, PIGQ,
ASPNAT, THEM6, PRDX2, MGLL, PNMA8B, RCC1L, RBP4, CEP170B, INTS15, GNPTG, SDR39U1, RBM42, CFD, LZTS2, TRAPPC6A, KANK3, FAM89B, PYROXD2, RP11-162P23.2, DNAJB2, ABCA2, TMUB1, PIN1, SLC2A8, TMC6,
ZNF467, NPEPL1, PSEN2, STUB1, NAPRT, MBD3, TMEM11, NXNL1, RPS19BP1, EHD1, FAM174C, POLRMT, TRMT2A, KIF26A, MLF2, PPP1R12C, TEAD2, USP19, AURKAIP1, PFKL, SHMT1, EPHX1, FAM234A, HDAC11, ADRA2A,
MXD4, NAGLU, TMEM120A, EVPLL, ATG4D, NME4, IRX2-DT, KIFC2, CNTFR, FCGRT, SNX15, CCDC124, MRPS26, MGAT3, COX6A1, SNX21, SLC12A7, ARRDC1, SLC35A4, ASCC2, SIGIRR, WBP2, SH3GLB2, PTP4A3, OLFM2,
SYCE1L, ALDH16A1, MRPL34, CYSTM1, FASTK, ATG4B, KLHL22, IKBKG, SDHA, MESP1, TBKBP1, GPR108, LGALS3BP, TOM1L2, GPS1, FURIN, INPP5E, BAG6, TYK2, LYL1, CCDC92, RHOT2, MMP28, ASPSCR1, GATA3,
TNFRSF18, MMP24OS, SSNA1, BTBD6, YBX2, AIFM2, ZDHHC8, TBC1D17, FAM50B, TSPO, SERPINF1, MPST, RALY, STK11, NDUFA11, TRIM47, MRPL43, ABCA3, SCAND1, TRMT61A, WIZ, PEMT, NDUFS8, SYVN1, ECI1
